Transcription factor: NR3C1 (nuclear receptor subfamily 3 group C member 1) (part 6 of 10)
Species: Homo sapiens
Database: UniBind robust binding sites
Method: ChIP-seq peaks with a well-placed motif match, within 1000 bases of a transcription start site; from most of the collection's experiments

Genes with a site, most supported first, continued:
AC025437.5, UBLCP1, ENSG00000288764, IL12B, PWWP2A, ZBED8, AC011389.2, ENSG00000288737, AC110011.1, ENSG00000254328, AC008632.1, ENSG00000253428, LOC107986482, ENSG00000249031, ENSG00000289731, CEP192P1, ENSG00000270989, CLTB, ZNF346, FGFR4, RAB24, PRELID1, GRK6, DBN1, CLK4,
ZNF454, LOC102725231, ENSG00000243664, ENSG00000250222, ENSG00000233937, AC008443.3, AL357054.4, NQO2, TUBB2BP1, TUBB2B, AL138831.2, ENSG00000288904, CDYL, FARS2-AS1, LY86, LOC105374901, AL136361.1, SSR1, ENSG00000219993, DSP, GCNT2, EDN1, NOL7, ENSG00000261071, DTNBP1,
RBM24, ENSG00000287559, ENSG00000288812, ENSG00000218976, ID4, LINC00581, SOX4, AL512380.2, MRS2, H3C1, H1-2, ENSG00000291338, H2BC7, H3C9P, ENSG00000290055, LOC105374988, ABT1, AL021918.3, H3C10, ZSCAN16, PGBD1, ENSG00000224157, HCG15, RNF39, GNL1,
CSNK2B, GPANK1, ENSG00000263020, LY6G5B, HSPA1A, HSPA1L, SNORD48, SNHG32, CYP21A2, HLA-DMA, ENSG00000248993, SLC39A7, RXRB, HSD17B8, KIFC1, CUTA, ENSG00000287089, NUDT3, RPS10, RPS10-NUDT3, SNRPC, ZNF76, LINC03135, SRSF3, AL122034.1,
ENSG00000279942, CUL7, MRPL2, KLC4, PTK7, SRF, DNPH1, TJAP1, ENSG00000279076, ENSG00000261080, PAQR8, TRAM2, TRAM2-AS1, CILK1, KILH, SACK1B, COL12A1, ENSG00000217680, LCAL1, ENSG00000231533, ENSG00000218748, LCA5, AL391840.3, IBTK, PRSS35,
NT5E, PKMP3, SNHG5, PM20D2-AS1, LYRM2, CASP8AP2, ENSG00000289988, ENSG00000224944, COQ3, LOC105377918, ENSG00000286084, RNA5SP211, RTN4IP1, QRSL1, SEC63, ENSG00000272476, ENSG00000287044, FOXO3, ENSG00000287268, SLC22A16, RPF2, FYN-DT, AL357514.1, LINC02541, LINC02880,
AL138830.1, ZUP1, MAN1A1, AL078600.1, RNF217, RNF217-AS1, HDDC2, ENPP1, ENSG00000200895, ENSG00000219532, EYA4, TCF21, BCLAF1, LOC124901408, MAP7, ENSG00000286646, IL22RA2, IFNGR1, ENSG00000283265, ENSG00000226004, HEBP2, ENSG00000215878, ENSG00000274594, CCDC28A, CCDC28A-AS1,
REPS1, CITED2, LINC01625, UTRN, SHPRH, ENSG00000289045, PPIL4, RAET1E-AS1, ULBP2, ULBP3, MTHFD1L, AL133260.2, AKAP12, CCDC170, RGS17, FNDC1-AS1, WTAP, PACRG-AS3, Z97205.1, AL627443.3, RPS6KA2-IT1, CEP43, Z94721.1, ENSG00000272980, Z94721.3,
UNC93A, AL135910.1, LINC00574, LOC285804, TBP, SUN1, COX19, AC091729.2, INTS1, MIR4648, BRAT1, RNF216-IT1, FAM220A, SMIM10L3, LOC124901582, INTS15, C1GALT1, GLCCI1, ENSG00000233108, ICA1, ENSG00000229970, ENSG00000244239, NXPH1, VWDE, ARL4A,
CRPPA, AC073333.1, AGR2, LOC101927609, AC010082.1, MACC1, GIRGL, SNORD65C, NPY, MIR148A, AC010719.1, SNX10, ENSG00000274396, ENSG00000274864, ENSG00000277694, HIBADH, TAX1BP1, TAX1BP1-AS1, AC005162.2, ENSG00000225264, DPY19L2P3, AC005154.3, GARS1, ENSG00000250424, EPDR1,
TRGJP, TARP, AMPH, RN7SL496P, CDK13, ENSG00000259826, MRPS24, ENSG00000285596, ENSG00000290758, NUDCD3, SNHG15, CCM2, LOC730338, IKZF1, AC011228.2, ENSG00000218586, ZNF107, TPST1, ENSG00000289015, RPL31P38, BUD23, DNAJC30, ABHD11, GTF2I, RNU6-863P,
ENSG00000289059, ZP3, AC004921.2, PHTF2, TMEM60, ENSG00000289996, RPL7P30, CROT, VPS50, BET1, SGCE, PEG10, ENSG00000219807, PON1, DYNC1I1, TMEM130, TRRAP, ZNF789, ZKSCAN5, TRIM4, TAF6, CNPY4, AC092849.2, POP7, EPHB4,
AP1S1, PLOD3, ENSG00000278586, RNU6-1136P, ENSG00000235354, PUS7, EFCAB10, CBLL1, CBLL1-AS1, PNPLA8, DNAJB9, THAP5, RNA5SP237, TFEC, ENSG00000243243, ENSG00000278482, LSM8, ING3, ENSG00000225795, RNU6-296P, AC006148.1, ENSG00000228700, RNU7-54P, ENSG00000242162, LOC105375501,
ENSG00000290319, CEP41, WDR91, AC078842.1, LOC124900246, RNU6-1272P, TRBV12-2, TRBV11-3, EPHB6, EPHA1-AS1, OR2F2, ENSG00000270729, ENSG00000290816, RNY4, PDIA4, ZNF746, KRABD3, REPIN1, GIMAP8, LOC128092247, TMUB1, AGAP3, PRKAG2-AS2, ENSG00000239911, PAXIP1,
PAXIP1-DT, HTR5A, AC099552.5, INSIG1, INSIG1-DT, AC008060.2, RNF32, NOM1, UBE3C, ENSG00000233038, MIR595, DYNC2I1, FAM87A, AC022068.1, ERI1, PPP1R3B, AC079200.1, TDH-AS1, DEFB134, LINC03019, TUSC3, ZDHHC2, SH2D4A, INTS10, HR,
CCAR2, TNFRSF10A, TNFRSF10A-DT, DOCK5, AC011726.2, AC108449.1, ENSG00000285601, DCTN6, DCTN6-DT, NRG1, NRG1-IT3, LOC124902062, RPL7AP80, TCIM, LOC105379388, AC009630.2, GPAT4, AP3M2, AC103724.3, POLB, ENSG00000287959, PRKDC, ENSG00000253688, AC013701.2, SNTG1,
PCMTD1, AC064807.3, OPRK1, ATP6V1H, AC022679.2, FAM110B, AC018953.1, AC104232.2, RRS1, RRS1-DT, ENSG00000253623, C8orf44, ARFGEF1, ARFGEF1-DT, RPL17P31, ENSG00000287230, TMEM70, FABP5, FABP4, CA13, ENSG00000258256, CA2, ENSG00000253549, WWP1, LOC100419762,
MMP16, MIR4661, AF181450.1, RBM12B, RBM12B-DT, RBM12B-AS1, PDP1, MIR378D2HG, MIR378D2, GEM, INTS8, CCNE2, MATN2, ENSG00000253395, AP001330.5, LINC02845, GRHL2, ENSG00000250929, RSPO2, AC024996.1, HAS2, LINC02855, ZHX1, TYW2, LRATD2,
MIR1208, LOC124902022, ENSG00000253720, ASAP1, DNAAF11, ST3GAL1, ENSG00000261220, LINC02055, CHRAC1, ENSG00000280303, JRK, LY6E, ENSG00000247317, LY6S-AS1, RHPN1, RHPN1-AS1, ZNF623, GPAA1, SHARPIN, MAF1, HGH1, SCX, AC233992.1, SLC52A2, RPL8,
MIR6850, PGM5P3-AS1, ENSG00000284986, DMRT1, RNU6-1073P, CDC37L1, CDC37L1-DT, KLF4P1, JAK2, INSL4, CD274, BRD10, MIR4665, LINC02851, ENSG00000223672, LINC03041, ENSG00000270712, MTAP, ENSG00000264545, ELAVL2, AL161628.1, ENSG00000287551, RN7SKP114, LOC730098, AL162231.2,
ENSG00000261215, UNC13B, AL133410.1, TMEM8B, HINT2, RNF38, FAM240B, FRG1HP, LOC107984035, ADGRF5P1, LINC01506, PABIR1, BANCR, PTAR1, MAMDC2-AS1, RPL24P8, C9orf40, ENSG00000203321, CARNMT1, PRUNE2, UBQLN1, QNG1, ISCA1, TUT7, BX470209.2,
LINC01508, IPPK, BICD2, FAM120A, ENSG00000289031, ZNF169, ENSG00000213761, SLC35D2, ZNF367, AL589843.1, CTSV, TMOD1, ENSG00000277465, AL359710.1, STX17, ENSG00000255145, ENSG00000234502, PGAP4, ENSG00000235901, CTNNAL1, EPB41L4B, SVEP1, GNG10, PTBP3, INIP,
SNX30, AL138895.1, AL137024.1, MIR7150, DENND1A, NEK6, PPP6C, ENSG00000227068, PBX3, GARNL3, ZNF79, RPL12, PTRH1, ENSG00000234771, CIZ1, SWI5, TBC1D13, ENDOG, DOLPP1, AL592211.2, UBE2V1P4, ENSG00000288956, FUBP3, LAMC3, ENSG00000289000,
RN7SL328P, AK8, SPACA9, WDR5, ENSG00000273249, OLFM1, NACC2, SNAPC4, SNHG7, LCN15, RABL6, CCDC183-AS1, EDF1, TRAF2, MIR4479, FBXW5, C8G, ENSG00000148362, TMEM203, NDOR1, NRARP, NSMF, PNPLA7, DPH7, MT-TV,
MT-RNR2, MT-ND2, MT-TI, MT-TQ, MT-TM, PPP2R3B, AL732314.6, CSF2RA, MIR3690, WWC3, CTPS2, SYAP1, TXLNG, NHS, MAP7D2, AL121578.3, MID1IP1, AF241728.2, ENSG00000238123, ENSG00000231566, SUV39H1, WDR45, RNA5SP505, MAGED2, UBQLN2,
ENSG00000228158, NHSL2, ENSG00000278039, RLIM, PBDC1, TSPAN6, LOC124900498, CENPI, TIMM8A, ENSG00000230320, MORF4L2, ENSG00000231154, TMSB15B, ENSG00000231728, RPL18AP14, RADX, PRPS1, PSMD10, ATG4A, NUDT19P6, SLC25A43, STEEP1, CUL4B, ENSG00000232412, RBMX2,
GPC4, MOSPD1, SMIM10, RTL8C, RTL8A, MMGT1, ATP11C, LOC105373347, MIR2114, VMA21, AF274853.1, ENSG00000063587, ARHGAP4, FLNA, EMD, RPL10, AC245140.2, DNASE1L1, TAFAZZIN, ENSG00000288258, MTCP1, RPS4Y1, AC006040.1, ENSG00000114374, ENSG00000286009,
DDX3Y, TMSB4Y, ENSG00000290853, TXLNGY, BCORP1, MTCO2P12, MTATP8P1, MTATP6P1, ENSG00000278791, AL645608.1, AURKAIP1, CCNL2, MRPL20-AS1, ENSG00000290854, GNB1-DT, PEX10, TNFRSF14, ENSG00000227589, ICMT, ICMT-DT, HES2, PLEKHG5, ENSG00000237436, ERRFI1, RNU6-37P,
CENPS, AL139424.1, PEX14, TARDBP, TNFRSF1B, MIR7846, CFAP107, PRDM2, KAZN-AS1, FHAD1, EFHD2, LOC124903852, AGMAT, ENSG00000235084, ENSG00000237301, SPEN, FBXO42, SZRD1, RCC2-AS1, ARHGEF10L, AL137127.1, CAPZB, MICOS10, MICOS10-DT, ENSG00000270136,
UBXN10, PLA2G2C, DDOST, NBPF3, ENSG00000231978, CDC42, ENSG00000285752, EPHB2, RNU6-135P, LUZP1, ZNF436, ZNF436-AS1, TCEA3, RPL11, PITHD1, ELOA-AS1, LYPLA2, CLIC4, SLC30A2, CD52, HMGN2, GPN2, WDTC1, TMEM222, AL020997.2,
XKR8, AL512288.1, DNAJC8, YTHDF2, ENSG00000289291, EPB41, RPL27P4, SNRNP40, LDC1P, ENSG00000290045, ZBTB8A, FNDC5, ENSG00000233246, HMGB4, SMIM12, ZMYM6, ENSG00000271741, MEAF6, INPP5B, ENSG00000286552, ENSG00000238063, PPIEL, BMP8B, LOC101929536, MYCL-AS1,
ENSG00000228477, EDN2, AC096540.1, CCDC30, RNU6-880P, AL139289.3, LOC124904721, MIR6079, SLC6A9, ERI3, RPS8, SNORD46, AL592166.1, SNORD55, EIF2B3, LINC01144, HPDL, TOE1, MUTYH, LRRC41, UQCRH, ENSG00000225779, DMBX1, STIL, AC099788.1,
AL592182.1, DMRTA2, AL049637.2, RNF11, RNU6-1281P, OSBPL9, KTI12, AL445685.1, ENSG00000285839, BTF3L4, ZFYVE9, RN7SL788P, ECHDC2, ENSG00000230138, GLIS1, PLPP3, ENSG00000229332, TM2D1, ENSG00000271200, LINC01739, AL162400.3, RPSAP65, ENSG00000288804, ENSG00000229294, ENSG00000248458,
DYNLT5, GADD45A, DEPDC1-AS1, SRSF11, AL353771.1, LRRIQ3, FPGT, FPGT-TNNI3K, LRRC53, ACADM, ENSG00000230863, MSH4, ST6GALNAC3, RN7SL370P, ENSG00000233008, ENSG00000249237, RPF1, SSX2IP, C1orf52, SELENOF, HS2ST1, BRDT, BTBD8, RNU4-59P, RN7SL692P,
AL049796.1, DNTTIP2, ARHGAP29, UBE2WP1, LINC01776, RNU4-75P, DBT, GPR88, S1PR1, NTNG1, SLC25A24, ENSG00000280186, NBPF6, SARS1, PSMA5, ATXN7L2, AL158847.1, CSF1, LRIF1, AL360270.3, CEPT1, DRAM2, CHIA, PGBP, ENSG00000227179,
WDR77, ATP5PB, C1orf162, ENSG00000261595, SLC16A1, ENSG00000226419, LRIG2, LRIG2-DT, AL591742.2, ATP1A1-AS1, NEFHP1, AL358072.1, TBX15, RNU1-75P, RNVU1-26, NBPF20, MIR6736, ENSG00000287978, GJA5, RNVU1-2, MIR6077, GOLPH3L, ARNT, AL590133.1, PRUNE1,
CGN, AL589765.7, IVL, SPRR1B, S100A14, SNAPIN, HAX1, IL6R-AS1, TDRD10, SHE, PBXIP1, PYGO2, ENSG00000271380, ENSG00000289103, DPM3, ASH1L-AS1, SLC25A44, IQGAP3, AL590666.3, CRABP2, ARHGEF11, LOC107985211, ENSG00000229961, ENSG00000286005, ENSG00000227295,
HMGN1P5, DUSP23, IGSF9, PEA15, PEX19, SLAMF1, PPIAP37, TSTD1, ENSG00000270149, PFDN2, NIT1, DEDD, USP21, AL590714.1, NDUFS2, RRM2P2, OLFML2B, NOS1AP, LOC127814295, POGK, MAEL, ILDR2, STYXL2, POU2F1, CD247,
AL359962.3, CREG1, ADCY10, DPT, ENSG00000234604, MRPS10P1, GORAB, GORAB-AS1, FMO1, SRP14P4, METTL13, PIGC, AL031290.1, RASAL2-AS1, ENSG00000289432, TOR3A, ENSG00000234041, SOAT1, NPHS2, RNU5F-2P, ENSG00000229407, AL353708.1, KIAA1614, AL358393.1, DHX9,
ENSG00000287808, LAMC2, ENSG00000289581, NIBAN1, SWT1, TRMT1L, ENSG00000273004, LINC01350, PTGS2, ENSG00000273129, ENSG00000232212, LOC107985241, RO60, UCHL5, MIR1278, B3GALT2, AL138778.1, LOC105371672, DENND1B, NEK7, ENSG00000233410, NR5A2, KIF14, CAMSAP2, INAVA,
AC103925.1, PHLDA3, ARL8A, ADIPOR1, ENSG00000231547, TMEM183A, SOX13, GOLT1A, PPP1R15B, AL512306.3, LRRN2, TMCC2, LEMD1-AS1, SLC45A3, LOC124900423, AL713965.1, ENSG00000285417, ENSG00000236911, CD34, LAMB3, NEK2, NEK2-DT, DTL, INTS7, ENSG00000237980,
FLVCR1, FLVCR1-DT, ENSG00000225561, ENSG00000228536, MIR215, MIR194-1, LINC02817, RN7SKP49, LOC101927164, RNU6-1008P, CNIH4, H3-3A, ENSG00000272562, STUM, ITPKB-IT1, ITPKB, CDC42BPA, ARF1, TRIM11-AS1, RHOU, AL117350.1, RNA5SP78, ENSG00000223393, ENSG00000227934, MIR1182,
FAM89A, LOC105373170, MAP10, NTPCR, AL122008.1, AL160408.2, SNORA14B, NID1, ENSG00000235371, EDARADD, MIR4428, AL358176.4, GREM2, RNU5F-8P, ENSG00000234872, CEP170, AKT3, ENSG00000289055, AL590483.1, RN7SL148P, AL590483.2, SMYD3, ENSG00000229112, SCCPDH, ENSG00000227953,
ENSG00000235386, AHCTF1, OR13G1, TRIM58, AL355597.1, ENSG00000234962, LINC02662, PFKP, ENSG00000229672, KLF6, ENSG00000288755, AL355303.1, ENSG00000288922, AL365356.1, ENSG00000270427, MIR3155A, MIR3155B, LINC00707, LOC105376387, ENSG00000270811, KIN, ATP5F1C, AL390294.1, PROSER2, UPF2,
CAMK1D, ENSG00000289395, ENSG00000235410, SUV39H2, ENSG00000272853, CACNB2, ENSG00000234813, ENSG00000236960, SKIDA1, RN7SKP37, ENSG00000279029, PRTFDC1, AL512598.1, ENSG00000213770, WAC, RNA5SP308, RNU6-908P, MTPAP, AL590068.1, ZEB1, ZEB1-AS1, LOC124906892, KIF5B, CREM, FZD8,
MIR4683, ENSG00000288893, ZNF37A, ENSG00000283930, ENSG00000259869, RASGEF1A, ZNF487, ZNF32, ZNF22-AS1, CEP164P1, FAM25EP, LOC105378289, ZNF488, FRMPD2, MAPK8, ENSG00000231906, AC068898.1, CSTF2T, ZWINT, LOC124902546, IPMK, PHYHIPL, FAM13C, CCDC6, CDK1,
LOC124902436, ENSG00000224412, RPL21P92, ENSG00000237141, AL133551.1, ATOH7, MACROH2A2, SAR1A, LOC105378353, SPOCK2, ASCC1, ANAPC16, AC016394.2, CFAP70, AC073389.1, CHCHD1, ENSG00000288823, AC010997.5, COX6CP15, ZMIZ1-AS1, TSPAN14, ENSG00000231060, SHLD2, NUTM2A-AS1, LINC00863,
MIR4678, AL138767.1, PAPSS2, ATAD1, CFL1P1, KLLN, MLDHR, ENSG00000289952, STAMBPL1, ACTA2-AS1, ACTA2, IFIT5, KIF20B, AL157400.3, ENSG00000224851, ENSG00000220585, FGFBP3-AS1, ENSG00000286795, CYP26A1, SLC35G1, TBC1D12, ENSG00000235746, PDLIM1, NPM1P25, AL136181.1,
TLL2, TM9SF3, MMS19, UBTD1, PYROXD2, MIR6507, ENTPD7, AL133353.1, COX15, CUTC, ENSG00000285932, CHUK, ENSG00000227492, KAZALD1, NPM3, ARMH3, HPS6, FBXL15, CUEDC2, C10orf95, C10orf95-AS1, RNU6-1231P, BORCS7, ENSG00000270316, AL358790.1,
SH3PXD2A-AS1, SLK, ENSG00000289744, LOC102724351, SFR1, MIR609, GSTO1, RNU6-839P, ENSG00000232728, AL360182.2, LOC107984270, PLEKHS1, TDRD1, VWA2, ATRNL1, PNLIPRP2, MIR3663HG, MIR3663, PDZD8, AL513324.1, PRLHR, ENSG00000271343, DENND10, GRK5, ENSG00000234569,
MCMBP, HTRA1, ENSG00000285955, FAM24B, C10orf88B, PSTK, OAT, MIR4296, FANK1, ADAM12, TCERG1L, ENSG00000235010, LRRC27, CFAP46, ECHS1, AL360181.4, PAOX, PGGHG, IFITM2, IFITM3, PHRF1, TMEM80, AP006621.4, GATD1, GATD1-DT,
SLC25A22, PANO1, POLR2L, CHID1, AP2A2, ENSG00000287935, DUSP8, KRTAP5-AS1, TNNI2, KCNQ1, TRPM5, ZNF195, TRPC2, ENSG00000230593, RRM1, OR51D1, AC104389.2, UBQLNL, ENSG00000270435, SMPD1, ARFIP2, TIMM10B, ENSG00000283977, RRP8, ILK,
AC091564.2, TPP1, DCHS1, AC107884.2, RIC3, RIC3-DT, AKIP1, RNF141, ENSG00000289976, BMAL1, ENSG00000290083, FAR1, PIK3C2A, TMEM86A, ENSG00000254966, MRGPRX8P, MRGPRX6P, NAV2, NELL1-AS1, CCDC34, AL353699.1, ELP4, IMMP1L, ENSG00000281880, CSTF3,
CSTF3-DT, HIPK3, AC113192.3, ABTB2, PDHX, PRR5L, AC021713.1, C11orf96, LOC105376650, ENSG00000254497, CRY2, ENSG00000254871, DGKZ, AMBRA1, ARFGAP2, NR1H3, ACP2, PSMC3, RNU5E-10P, KF459542.1, MTCH2, OR4C3, AP002893.1, SLC43A1, UBE2L6,
CLP1, BTBD18, ENSG00000290827, ENSG00000255146, OR10W1, LOC100420122, FAM111A-DT, LOC100422399, WARS1P1, CBLIF, MS4A2, ENSG00000254952, MS4A15, TMEM132A, CPSF7, SDHAF2, ENSG00000256591, MIR4488, DAGLA, MYRF, SCGB2A1, ASRGL1, AP003306.2, ROM1, EML3,
GANAB, HNRNPUL2, HNRNPUL2-BSCL2, TTC9C, SLC22A24, COX8A, ENSG00000256100, TRPT1, NUDT22, GPR137, CATSPERZ, ESRRA, NRXN2, RPS16P6, MIR6750, SAC3D1, AP003068.1, ZNHIT2, AP003068.3, DPF2, AP000944.1, ENSG00000278144, ENSG00000278050, ENSG00000278217, MASCRNA,
RELA, RELA-DT, PACS1, AP001107.3, ENSG00000289560, BRMS1, AP001107.5, ZDHHC24, ACTN3, CCS, CCDC87, RCE1, LRFN4, RHOD, AP001885.2, GPR152, CABP4, TMEM134, AIP, ACY3, UNC93B1, CHKA, LINC02953, CTTN, ENSG00000246889,
AP003783.1, ENSG00000248903, INPPL1, ENSG00000255786, PLEKHB1, UCP2, AP003717.4, P4HA3, P4HA3-AS1, ENSG00000212961, AP001372.1, ENSG00000254974, POLD3, RNF169, SLCO2B1, ARRB1, DGAT2, DGAT2-DT, AP001189.5, LRRC32, AP001189.4, PAK1, AQP11, ENSG00000255115, NARS2,
PRCP, CREBZF, EED, ENSG00000288809, CCDC81, ENSG00000280307, NOX4, SRSF8, ENDOD1, ENSG00000245552, FAM76B, ENSG00000255679, PGR, ENSG00000282728, ENSG00000271600, ENSG00000288833, DYNC2H1, PDGFD, GUCY1A2, SMARCE1P1, ENSG00000287245, ENSG00000290078, ENSG00000288097, LOC100132078, ALG9,
IL18, TTC12-DT, AP002840.1, HTR3A, NXPE2, ENSG00000256972, AP000465.1, LOC124902826, AP000997.2, ENSG00000256717, PCSK7, RNF214, SCN2B, AP001267.2, MIR4492, ENSG00000255121, VPS11, LOC124902769, H2AX, HINFP, ENSG00000245385, ENSG00000289553, TBCEL, ENSG00000289391, JHY,
ENSG00000290668, SIAE, ESAM-AS1, ENSG00000254509, SLC37A2, EI24, CHEK1, ENSG00000288907, AP000821.1, TIRAP-AS1, LOC101929473, LINC02725, ENSG00000289936, ETS1, MIR6090, BARX2, NFRKB, ENSG00000274197, ENSG00000255220, LINC02730, VPS26B, NCAPD3, AP001999.2, IQSEC3, SLC6A13,
WNK1, ADIPOR2, TULP3, ENSG00000250770, ENSG00000256748, LINC02443, NTF3, ENSG00000269968, LAG3, TPI1, LRRC23, ENSG00000111671, RPL13P5, ATN1, SLC2A14, ENSG00000290484, RPS20P28, LINC02449, CLEC4E, M6PR, LINC02367, CD69, CLEC2B, KLRK1-AS1, LINC02366,
PRR4, RPL23AP66, GPR19, GRIN2B, ENSG00000244573, ENSG00000290040, PLBD1, PLBD1-AS1, MGP, ENSG00000256627, MGST1, KCNJ8, C2CD5, LOC124902897, IRAG2, KRAS, AC022509.5, SSPN-AS1, AC023051.1, ENSG00000256056, REP15, KLHL42, MANSC4, DDX11, DDX11-AS1,
ENSG00000256176, RNU6-1069P, ENSG00000255760, ENSG00000257643, YARS2, AC087588.3, LINC02963, RNA5SP358, RPL7AP74, LRRK2, CNTN1, YAF2, PPHLN1, ENSG00000257225, ENSG00000257896, TWF1, PCED1B-AS1, AC121338.1, AC004801.5, ENSG00000257848, ENSG00000269514, ZNF641, AC090115.1, CACNB3, DHH-AS1,
LMBR1L, ENSG00000258101, C1QL4, FAM186B, PRPF40B, BCDIN3D, ASIC1, TFCP2, POU6F1, SLC4A8, AC068987.2, KRT7, ENSG00000257830, KRT5, KRT18, EIF4B, ESPL1, ENSG00000289154, NFE2, GLYCAM1, ITGA7, CD63, CD63-AS1, SARNP, DNAJC14,
TMEM198B, AC034102.4, RPL41, MYL6, MYL6B-AS1, SMARCC2, AC073896.4, STAT2, SNORD59A, HSD17B6, PRIM1, ARHGEF25, ENSG00000287908, TSPAN31, LOC101060021, PPM1H, ENSG00000255642, RXYLT1-AS1, RPL36AP41, AC079866.2, AC020611.2, KICS2, XPOT, NTAN1P3, ENSG00000256835,
ENSG00000251301, RAP1B, ENSG00000289173, AC127894.1, MYRFL, KCNMB4, TRHDE, BBS10, AC124784.1, ENSG00000258048, AC073569.3, AC074031.1, PPFIA2, ENSG00000257296, ALX1, LOC100129589, NTS, ENSG00000257912, AC010201.3, ATP2B1-AS1, LOC124903074, ENSG00000288102, METAP2, SNRPF, SNRPF-DT,
ENSG00000285030, AMDHD1, CCDC38, ENSG00000283422, ENSG00000257169, RN7SKP11, RNU4-41P, ANKS1B, AC078916.1, ACTR6, ENSG00000258033, CHPT1, RNY1P16, ENSG00000258230, DRAM1, RPL9P24, WASHC3, C12orf42, C12orf75, AC011595.2, RIC8B, ENSG00000257545, AC078929.1, CRY1, ENSG00000257426,
ISCU, AC087893.2, AC007570.1, RNU4-32P, FAM222A, GIT2, HVCN1, ENSG00000279925, BRAP, ACAD10, ENSG00000229186, RPH3A, DRC10, TPCN1, TBX5-AS1, LOC124900329, AC012157.2, MAP1LC3B2, AC125603.1, AC084291.1, KSR2, AC131159.1, RPL17P37, ENSG00000256311, TMEM233,
PLA2G1B, COX6A1, ENSG00000111780, SRSF9, ENSG00000279001, CAMKK2, MIR7107, ENSG00000252192, ENSG00000256044, HIP1R, CDK2AP1, RILPL1, RPL27P12, NCOR2, SCARB1, BRI3BP, TOMM6P1, ENSG00000255595, LINC02372, LOC105370061, ENSG00000279128, ENSG00000278949, ZNF268, ENSG00000234894, MPHOSPH8,
PSPC1, ST6GALNAC4P1, GJA3, IL17D, AL161772.1, EEF1AKMT1, ENSG00000234685, RPLP1P13, MTCO3P2, AL391560.2, MTMR6, ATP8A2, SHISA2, FLT3, SLC46A3, SLC7A1, ENSG00000122043, LINC00365, LINC00385, RNU6-64P, AL138708.1, ZAR1L, ENSG00000215515, ENSG00000270008, AL161891.1,
RNU6-71P, CCDC169, CCDC169-SOHLH2, SPART-AS1, SPART, EXOSC8, CSNK1A1L, LINC00547, PROSER1, NHLRC3, SUGT1P3, ELF1, KBTBD6, KBTBD6-DT, MTRF1, CCDC122, LACC1, AL139801.1, LINC00563, AL359880.1, RN7SL700P, MED4, PHF11, TRIM13, FAM124A,
INTS6, RNY1P6, THSD1, SPATA2P1, LOC124900345, KLF12, ENSG00000289644, LMO7-AS1, CLN5, ENSG00000283208, SLAIN1, GPR180, DZIP1, ENSG00000234267, AL161896.1, ENSG00000285448, ENSG00000280734, TM9SF2, ZIC2, NALCN, MIR2681, ENSG00000229975, TEX30, ARGLU1, ENSG00000272274,
ABHD13, RNA5SP39, ENSG00000229792, SOX1-OT, TUBGCP3, AL356740.3, F7, DCUN1D2, AL442125.1, TFDP1, GAS6, GAS6-DT, CDC16, CHAMP1, RNASE4, ENSG00000259171, ENSG00000258599, SLC39A2, AL161747.2, TRAV12-2, TRAV28, TRAV30, TRAV33, TRAV40, TRAJ61,
TRAJ59, TRAJ60, TRAJ44, AC243965.2, OXA1L, OXA1L-DT, CDH24, C14orf119, PABPN1, SLC22A17, EFS, IRF9, MDP1, ENSG00000260669, TINF2, ENSG00000289979, DHRS1, NOP9, NOVA1, NOVA1-DT, LINC03199, SCFD1, ZFAND2AP2, ENSG00000290393, ARHGAP5,
ENSG00000258655, RNU6-7, ENSG00000289111, RPL23AP8, SEPTIN7P1, RPL7AP3, RNU6-1277P, MIA2-AS1, LRFN5, ENSG00000286464, RN7SL1, LRR1, RPL36AL, MGAT2, DNAAF2, POLE2, NIN, AL133485.3, TRIM9, TMX1, LINC00640, DDHD1, FBXO34, FBXO34-AS1, TBPL2,
PELI2, AL138995.1, TMEM260, AL161757.2, NAA30, C14orf39, CDC50B, ENSG00000288928, SNAPC1, LOC124903437, ENSG00000258411, MIR548H1, HSPA2-AS1, GPHN, AL359232.1, VTI1B, RNU6-921P, ENSG00000258531, PLEKHD1, AL157996.2, RPL24P3, ADAM21, SYNJ2BP, SYNJ2BP-COX16, MED6,
MAP3K9, MAP3K9-DT, SNORD56B, ENSG00000259109, ACOT4, ENSG00000288797, DNAL1, NEK9, TMED10, AL691403.2, FLVCR2, TTLL5, ERG28, ENSG00000289347, AHSA1, VIPAS39, ENSG00000258829, ENSG00000259106, ENSG00000258675, ENSG00000258380, EFCAB11, ENSG00000259053, TDP1, AL161662.1, NRDE2,
TTC7B-AS1, ENSG00000287663, LINC02321, ENSG00000279286, CATSPERB, TRIP11, GOLGA5, LYSET, MOAP1, ENSG00000259066, DDX24, IFI27L1, ENSG00000289541, GSC, SYNE3, LOC124903372, TUNAR, AL132796.2, BCL11B, ENSG00000271198, YY1, ENSG00000258982, MEG3, ENSG00000274884, ENSG00000225746,
LOC124903418, ENSG00000258404, AL118558.4, DYNC1H1, CINP, TECPR2, AL132801.1, CDC42BPB, ENSG00000289207, ENSG00000259374, RPL21P12, EIF5, TRMT61A, ENSG00000260285, AL049840.5, ATP5MJ, ENSG00000289840, LINC02280, AL583722.2, CLBA1, CDCA4, TEX22, IGHD2-21, IGHD2-8, IGHV1-2,
IGHV3-6, IGHV7-27, IGHV4-30-2, IGHV5-51, ENSG00000271507, NIPA1, CYFIP1, SNRPN, SNORD64, PWAR5, AC104002.3, GREM1, GREM1-AS1, RYR3, AVEN, NOP10, NUTM1, LPCAT4, GOLGA8B, ENSG00000280396, ENSG00000289289, NUTF2P6, LOC105370769, SPRED1, AC113146.1,
SRP14, SRP14-DT, ENSG00000259239, KNSTRN, RMDN3, RHOV, ENSG00000274798, EXD1, CHP1, OIP5-AS1, VPS39, ENSG00000261002, AC090510.2, EIF3J, EIF3J-DT, DUOXA1, AC051619.6, COPS2, ENSG00000259467, ENSG00000259773, MIR4713HG, SCG3, ENSG00000259709, MYO5A, ENSG00000280362,
ENSG00000230183, RFX7, MNS1, ENSG00000279683, CGNL1, GCOM1, MYZAP, ENSG00000259353, ENSG00000259738, AC092868.2, MYO1E, BNIP2, ENSG00000259238, ENSG00000259513, LOC101928850, C2CD4B, AC103740.2, RAB8B, AC007950.2, USP3-AS1, SNX22, ZNF609, OAZ2, RBPMS2, PIF1,
SPG21, AC011939.3, AC011939.2, ENSG00000289992, SKOR1-AS1, ENSG00000271232, GLCE, KIF23, U3, SALRNA3, AC009269.4, GRAMD2A, AC090826.2, CSK, PTPN9, AC105020.6, CSPG4, UBE2Q2, TMEM266, PSTPIP1, TSPAN3, CIB2, AC090607.4, RPL21P116, TMED3,
FAH, FSD2, BTBD1, MIR4515, TM6SF1, AC024270.5, AC012291.2, LOC124900361, RNU6-339P, MIR7706, AEN, ABHD2, AC013565.3, TICRR, ARPIN-AP3S2, IDH2, LOC105370969, RCCD1, ENSG00000258384, ENSG00000289200, ENSG00000287328, ENSG00000259424, ENSG00000261054, ADAMTS17, AC015712.7,
LRRK1, TM2D3, ENSG00000289028, TARS3, ENSG00000260803, POLR3K, SNRNP25, Z69720.1, NPRL3, LUC7L, RPL23AP5, RAB11FIP3, ENSG00000230428, MCRIP2, ENSG00000228201, WDR24, Z92544.2, MSLN, TSR3, GNPTG, UNKL-AS1, ENSG00000219027, TELO2, CRAMP1, TBL3,
ENSG00000277602, SYNGR3, MIR6511B1, E4F1, ABCA17P, TEDC2, ENSG00000260874, PRSS22, AC003965.2, FLYWCH2, FLYWCH1, FLYWCH1-AS1, PKMYT1, AC004233.3, TNFRSF12A, ENSG00000228146, ZNF200, MEFV, ENSG00000263212, LOC105371062, TFAP4, UBALD1, MIR6769A, ENSG00000285952, UBN1,
GLYR1, SEC14L5, USP7-AS1, LINC01290, AC027277.2, AC007220.1, AC010654.1, RSL1D1, ENSG00000263307, NPIPB2, AC003009.1, LINC02186, MIR365A, LINC02130, PARN, BFAR, NTAN1, RPS15A, ENSG00000260430, KNOP1, DCUN1D3, ANKS4B, LOC105371123, SMG1P3, AC005632.6,
UQCRC2, AC092119.2, MOSMO, AC092119.3, PLK1, LCMT1, LCMT1-AS1, HS3ST4, KDM8, IL4R, AC106739.1, IL21R, RABEP2, MIR3680-2, C16orf54, AC009133.3, AC009133.2, ENSG00000280607, PAGR1, ENSG00000281348, CDIPT, CDIPTOSP, AC120114.2, TMEM219, PPP4C,
MAPK3, ENSG00000260219, DCTPP1, SRCAP, SRCAP-AS1, ZNF629, PYCARD, PYCARD-AS1, TGFB1I1, ENSG00000280132, AC074050.2, CLUHP3, ENSG00000260724, ENSG00000214581, ENSG00000287163, ENSG00000290429, LOC100421259, SHCBP1, CYLD, CYLD-AS1, MIR3181, LINC02168, AC025810.1, LINC02128, ENSG00000280392,
LINC02140, LOC105371272, AC007336.2, CES5A, AC009102.2, MT1A, MT1B, RSPRY1, PLLP, CCL17, ENSG00000260068, TK2, CKLF, CKLF-CMTM1, PDP2, CTCF, LOC100505942, GFOD2, PSKH1, ENSG00000261884, RNU4-30P, ZFP90, CDH3, HAS3, UTP4,
CHTF8, DERPC, AC012184.1, ENSG00000261348, RNU6-208P, ENSG00000289937, U6, HCCAT5, AC116667.2, RFWD3, TMPOP2, ZFP1, ENSG00000280152, TMEM231, AC025287.2, ENSG00000287194, VAT1L, AC009145.3, AC092376.1, LINC01227, ATMIN, ENSG00000260213, GAN, ENSG00000289067, ENSG00000279681,
TAF1C, ATP2C2, MEAK7, AC025280.1, IRF8, AC135012.2, ENSG00000279142, ZCCHC14-DT, KLHDC4, ZNF469, CDT1, GALNS, TRAPPC2L, AC135782.3, VPS9D1, TCF25, ENSG00000267048, CENPBD1P, AFG3L1P, URAHP, DOC2B, ENSG00000262920, ENSG00000262434, LOC101927727, PITPNA-AS1,
PRPF8, AC130343.2, MIR22, DPH1, METTL16, PAFAH1B1, RN7SL608P, RAP1GAP2-AS1, ASPA, NCBP3, RN7SL774P, SPNS3, MYBBP1A, AC118754.2, PELP1, PELP1-DT, ZMYND15, CXCL16, MINK1, RNF167, SLC25A11, KIF1C, INCA1, ZNF232-AS1, ZNF594-DT,
RABEP1, MED31, C17orf100, TEKT1, RNASEK-C17orf49, BACC1, SLC16A13, ENSG00000279812, MIR324, PHF23, TMEM102, AC113189.1, FXR2, EFNB3, ENSG00000280046, CNTROB, TRAPPC1, HES7, TMEM107, ENSG00000266824, AURKB, SLC25A35, MYH10, AC002091.1, USP43,
AC118755.2, AC015908.2, ENSG00000289964, MAP2K4, RPL21P122, LINC00670, AC005224.1, AC005863.1, CDRT4, ENSG00000237057, AC022596.2, AC055811.1, ENSG00000290056, RASD1, RAI1, GID4, ATPAF2, ALKBH5, ALDH3A1, AC004702.1, ENSG00000265099, USP22, DHRS7B, AC132825.3, LOC124903956,
AC005697.3, SLC46A1, AC015917.2, UNC119, RAB34, NEK8, AC010761.5, RNU6-1034P, GIT1, ANKRD13B, TMIGD1, TEFM, ENSG00000266865, LOC107984974, NF1, ENSG00000266448, COPRS, UTP6, PSMD11, ENSG00000264458, SPACA3, LOC101927369, LOC105371749, GGNBP2, DHRS11,
AC243830.2, AATF, TADA2A, HNF1B, ARHGAP23, MIR4734, AC006449.6, PCGF2, ENSG00000265428, ENSG00000266101, FBXL20, AC005288.1, MIEN1, IKZF3, GSDMB, SNORD124, MED24, ENSG00000279199, WIPF2, CCR7, KRTAP3-1, KRTAP4-9, KRTAP4-12, KRTAP4-5, KRTAP4-3,
KRT33B, KRT36, RNA5SP442, KLHL11, KAT2A, ENSG00000280295, STAT5B, PSMC3IP, AC067852.5, PLEKHH3, BECN1, MIR6781, LOC124904137, ENSG00000261514, AC015936.2, ACBD4, ENSG00000264589, MAPT-IT1, KANSL1, WNT3, WNT9B, CDC27, ITGB3, ENSG00000259753, KPNB1-DT,
LRRC46, MRPL10, ATP5MC1, NGFR, SLC35B1, AC015795.1, ENSG00000249406, LRRC59, ACSF2, RSAD1, AC005921.2, LUC7L3, ENSG00000248702, MBTD1, UTP18, RN7SKP14, ENSG00000261882, C17orf67, AKAP1-DT, LPO, SUPT4H1, RNU1-108P, GDPD1, TUBD1, RPS6KB1,
LOC100996660, CA4, SEPTIN7P12, ENSG00000213228, METTL2A, ENSG00000279369, PRR29-AS1, ICAM2, PECAM1, MILR1, POLG2, ENSG00000271779, ENSG00000265298, ARHGAP27P1-BPTFP1-KPNA2P3, MIR6080, LRRC37A3, ENSG00000290457, CACNG4, ENSG00000289877, PITPNC1, ENSG00000279917, NOL11, ENSG00000237854, LOC124904048, ENSG00000291214
